Therapeutic Target Database, patented-recorded target

Drugs by highest clinical status
Patented: PMID27109571-Compound-5 (inhibitor); PMID27109571-Compound-41 (inhibitor); PMID27109571-Compound-4 (inhibitor); PMID27109571-Compound-32 (inhibitor); PMID27109571-Compound-42 (inhibitor); PMID27109571-Compound-35 (inhibitor); PMID27109571-Compound-39 (inhibitor); PMID27109571-Compound-37 (inhibitor); PMID27109571-Compound-40 (inhibitor); PMID27109571-Compound-34 (inhibitor); PMID27109571-Compound-2 (inhibitor); PMID27109571-Compound-44 (inhibitor); PMID27109571-Compound-43 (inhibitor); PMID27109571-Compound-33 (inhibitor); PMID27109571-Compound-3 (inhibitor); PMID27109571-Compound-36 (inhibitor); PMID27109571-Compound-6 (inhibitor); PMID27109571-Compound-38 (inhibitor); PMID27109571-Compound-1 (inhibitor)
Terminated: BVT-24834 (inhibitor)

Synonyms: Fatty acid binding protein
Target: Fatty acid-binding protein (FABP)
